# signaling receptor complex

Organism: Drosophila melanogaster
Source: Gene Ontology annotations
Aspect: cellular component
Evidence codes: IBA biological aspect of ancestor; IDA direct assay; IEA electronic annotation; IPI physical interaction

Any protein complex that binds a signaling molecule such as a hormone, neurotransmitter, molecular pattern recognition receptor (PAMPs and DAMPS), or an intracellular messenger to initiate a change in cell function.

Genes annotated directly (11):
- Amnionless (amnionless): part of, IPI with Cubn, Cubn2 PMID:34738617; IBA
- Cubn2 (Cubilin 2): part of, IPI with Amnionless, Cubn PMID:34738617
- dnt (doughnut on 2): part of, IDA PMID:23979591; IBA; IEA
- Cubn (Cubilin): part of, IPI with Amnionless, Cubn2 PMID:34738617
- Ir84a (Ionotropic receptor 84a): part of, IDA PMID:21220098
- Drl-2 (Derailed 2): part of, IDA PMID:23979591; IBA
- Ir76a (Ionotropic receptor 76a): part of, IDA PMID:21220098
- Ir76b (Ionotropic receptor 76b): part of, IDA PMID:21220098
- sax (saxophone): part of, IEA
- Ir8a (Ionotropic receptor 8a): part of, IDA PMID:21220098
- drl (derailed): part of, IDA PMID:23979591; IBA; IEA

Genes annotated directly: part of, IBA (19):
- Egfr (Epidermal growth factor receptor)
- Ddr (Discoidin domain receptor)
- CG3277 (uncharacterized protein)
- Ret (Ret oncogene)
- LRP1 (LDL receptor protein 1)
- wit (wishful thinking)
- Pvr (PDGF- and VEGF-receptor related)
- Cad96Ca (Cadherin 96Ca)
- htl (heartless)
- tor (torso)
- Nrk (Neurospecific receptor kinase)
- mgl (Megalin)
- Ror (Ror)
- Tie (Tie-like receptor tyrosine kinase)
- btl (breathless)
- Alk (Anaplastic lymphoma kinase)
- sev (sevenless)
- Eph (Eph receptor tyrosine kinase)
- Gfrl (Glial cell line-derived neurotrophic family receptor-like)

Further genes annotated to more specific terms (49):
- Rdl (Resistant to dieldrin)
- nAChRalpha6 (nicotinic Acetylcholine Receptor alpha6)
- ItgaPS5 (Integrin alphaPS5 subunit)
- ItgaPS4 (Integrin alphaPS4 subunit)
- KaiR1D (Kainate-type ionotropic glutamate receptor subunit 1D)
- GABA-B-R2 (metabotropic GABA-B receptor subtype 2)
- GluRIIA (Glutamate receptor IIA)
- tgo (tango)
- GluRIID (Glutamate receptor IID)
- gce (germ cell-expressed bHLH-PAS)
- Grd (Glycine receptor)
- nAChRalpha4 (nicotinic Acetylcholine Receptor alpha4)
- Lcch3 (Ligand-gated chloride channel homolog 3)
- Nmdar1 (NMDA receptor 1)
- GABA-B-R1 (metabotropic GABA-B receptor subtype 1)
- nAChRbeta2 (nicotinic Acetylcholine Receptor beta2)
- Itgbn (Integrin betanu subunit)
- nAChRalpha2 (nicotinic Acetylcholine Receptor alpha2)
- nAChRalpha7 (nicotinic Acetylcholine Receptor alpha7)
- GluRIB (Glutamate receptor IB)
- nAChRalpha1 (nicotinic Acetylcholine Receptor alpha1)
- tkv (thickveins)
- cyc (cycle)
- GluRIIC (Glutamate receptor IIC)
- nAChRalpha3 (nicotinic Acetylcholine Receptor alpha3)
- clumsy (clumsy)
- Neto (Neuropilin and tolloid-like)
- nAChRbeta1 (nicotinic Acetylcholine Receptor beta1)
- GluRIIE (Glutamate receptor IIE)
- put (punt)
- ss (spineless)
- nAChRalpha5 (nicotinic Acetylcholine Receptor alpha5)
- mys (myospheroid)
- GluRIA (Glutamate receptor IA)
- GluRIIB (Glutamate receptor IIB)
- babo (baboon)
- GABA-B-R3 (metabotropic GABA-B receptor subtype 3)
- nAChRbeta3 (nicotinic Acetylcholine Receptor beta3)
- mGluR (metabotropic Glutamate Receptor)
- scb (scab)
- Nmdar2 (NMDA receptor 2)
- NtR (NtR)
- Met (Methoprene-tolerant)
- PlexA (Plexin A)
- if (inflated)
- CG8916 (uncharacterized protein)
- PlexB (Plexin B)
- InR (Insulin-like receptor)
- mew (multiple edematous wings)

Identifier: GO:0043235
Parent terms: is a protein-containing complex
Child terms with annotated genes: semaphorin receptor complex (2); aryl hydrocarbon receptor complex (5); plasma membrane signaling receptor complex (40); GABA receptor complex (4)
